# negative regulation of platelet aggregation

Organism: Homo sapiens
Source: Harmonizome dataset GO Biological Process Annotations 2023
Set type: biological process
Association: gene-biological process associations from curated gene annotations
Measurement: association by literature curation

Any process that decreases the rate, frequency or extent of platelet aggregation. Platelet aggregation is the adhesion of one platelet to one or more other platelets via adhesion molecules. (Gene Ontology, GO_0090331)

Genes (9):
ADAMTS18 ALOX12 C1QTNF1 CD9 CEACAM1 PRKCD PRKG1 SERPINE2 SH2B3

Link: http://amigo.geneontology.org/amigo/term/GO_0090331
